Organism: Rattus norvegicus
Source: Reactome, Enrichment Map gene sets
Note: members projected from human orthologs

Genes (77):
Aaas Alyref Casc3 Cdc40 Chtop Cpsf1 Cpsf2 Cpsf3 Cpsf4 Ddx39a Ddx39b Dhx38 Eif4a3 Eif4e Fip1l1 Fyttd1 Gle1 Magoh Magohb Ncbp1 Ncbp2 Ndc1 Nup107 Nup133 Nup153
Nup155 Nup160 Nup188 Nup205 Nup210 Nup214 Nup35 Nup37 Nup42 Nup43 Nup50 Nup54 Nup58 Nup62 Nup85 Nup88 Nup93 Nup98 Nxf1 Nxf2 Nxf5 Nxf7 Nxt1 Poldip3 Pom121
Rae1 Ranbp2 Rbm8a Rnps1 Sarnp Sec13 Slbp Slu7 Srrm1 Srsf1 Srsf11 Srsf2 Srsf3 Srsf5 Srsf7 Srsf9 Sympk Thoc2 Thoc3 Thoc5 Thoc6 Thoc7 Tpr U2af1 U2af1l4
U2af2 Upf3b

Pathway: Transport of Mature Transcript to Cytoplasm
Identifier: R-RNO-72202.1
